Organism: Homo sapiens
Source: Harmonizome dataset Pathway Commons Protein-Protein Interactions
Set type: interacting protein
Association: protein-protein associations from low-throughput or high-throughput protein-protein interaction data
Measurement: association by data aggregation

Genes (25):
CASP3 CASP7 CCNB1 CCNB2 CDK1 FBXW8 GOLGA2 HIPK3 KIF14 LGALS3BP LRRFIP2 MAPK6 PLK1 PRKD2 RAB1A RAB1B TGFA TMED10 TMED2 TMED3 TMED4 TMED7 UBC USO1 YIPF3

Gene set: GORASP1
golgi reassembly stacking protein 1, 65kDa. The Golgi complex plays a key role in the sorting and modification of proteins exported from the endoplasmic reticulum. The protein encoded by this gene is a membrane protein involved in establishing the stacked structure of the Golgi apparatus. It is a caspase-3 substrate, and cleavage of this encoded protein contributes to Golgi fragmentation in apoptosis. This encoded protein can form a complex with the Golgi matrix protein GOLGA2, and this complex binds to the vesicle docking protein p115. Alternative splicing results in multiple transcript variants of this gene. [provided by RefSeq, Jul 2013] (NCBI Entrez Gene Database, 64689)
Link: http://www.ncbi.nlm.nih.gov/gene/64689
